Organism: Mus musculus
Source: Alliance of Genome Resources disease annotations
Evidence codes: IEA electronic annotation

Associated genes (2):
- Krt83 (keratin 83): implicated via orthology, IEA based on KRT83 (Hsa)
- Krt87 (keratin 87): implicated via orthology, IEA based on KRT83 (Hsa)

Disease: monilethrix 3
A hair disease that is characterized by periodic narrowing ('beading') along the hair shaft visible on microscopy and that has material basis in heterozygous mutation in the KRT83 gene on chromosome 12q13.
Identifier: DOID:0061153
Synonyms: MNLIX3
Parent terms: is a monilethrix
